# TBP HEPG2 HG19

Organism: Homo sapiens
Source: ChEA3, ENCODE ChIP-seq library
Content: genes bound by the factor in one ENCODE ChIP-seq experiment

Putative targets (1839):
CTDSPL2, HSDL2, SYNJ2BP, ZNF724, ZNF284, MTSS1, ITIH3, NANS, PYCR2, LINC00265, SLU7, DNAJB9, SERGEF, COXFA4, ASH2L, WDR1, SLC25A48, ZNF85, RPAP3, ATP13A1, EI24, TMEM120A, LRCH3, GPS2, ZDHHC13,
CPN2, DCUN1D1, MND1, NDUFAF4, MIER2, KARS1, RPL13AP5, MMP11, MAP1B, STK24, TMTC4, NARS1, APOL1, WDR25, M6PR, HEMK1, TRAPPC2L, ZNF174, ETV5, PIK3IP1, CYP2U1, TMBIM1, DCAF16, ASAP1, CCDC69,
ALCAM, KRCC1, NR1I3, SNAR-G1, UNC50, DBI, KBTBD4, ALB, PITPNA, PCED1A, ZSCAN16, RMND5A, EIF2B1, POC1A, MAN1A1, BAX, SLC7A5, HNRNPC, NUBP2, COQ10B, VPS8, MCPH1, TMEM25, STEAP1, EPHA2,
ZNF552, LRIG2, VPS13C, EPHX1, RFESD, UGT2A3, ZNF324B, CES1, B4GALT7, MTERF2, B4GALT1, EID2B, RNGTT, TRMT61B, MST1, DHRS13, BBS7, STK16, FECH, GLOD4, DCAF12, ZRANB3, EML1, MTMR14, WRAP73,
CDKN2B, TVP23B, IL17RA, IFNAR1, VPS41, RPIA, LBR, ASNSD1, SECISBP2L, POFUT3, C8B, DZIP3, ATPAF2, CAVIN2, RNF10, WDR91, CFAP57, HOGA1, PLRG1, BPGM, HIGD1A, UBA1, ZNF490, YBEY, PIAS2,
NAA30, LDLR, PRIM1, TUBG2, ACAT1, GATAD1, USP2, PPFIBP1, DNAJC2, RILP, SPRYD7, LOH12CR2, ZNF525, CENPH, TLCD3A, GALT, BAIAP2, ZBTB24, TNFAIP8, G3BP1, JMJD6, IBA57, LYPLAL1, ARFGAP1, SUMO1,
MRPL32, CLTB, ZNF503, NSUN5, HES6, RUFY1, RBMXL1, MIR3917, ENTPD6, CYP3A43, BLOC1S5, ELP4, ZNF107, TMEM67, NUAK2, TNFRSF14, GJC3, SNX9, ZNF776, GFOD2, PRECSIT, CAPZA2, DNA2, NOP10, CLEC16A,
CEP57, ACO1, PRPF6, PGAM1, RPS28, H1-4, NAE1, FUNDC1, SLC67A2, SERP1, ENPP3, BIVM, HPS1, BLOC1S2, PPP1R35, PON2, TRAM1, RPS3A, LEMD2, SYNJ2BP-COX16, SLC12A7, NUP88, BCS1L, GSTA4, NPTXR,
CYB5R5, ENO1-AS1, ADH4, ASF1A, TRMT10C, BTG2, OTUD6B, ZNF682, SUN1, RBAK, UBE3B, SERINC1, HIBADH, ENOX2, ZNF615, KHNYN, LINC00479, COCH, MED29, GCSH, DCTN5, MYLIP, POLR2F, PDS5B, TRNAU1AP,
TOMM7, FIZ1, TTTY15, PBXIP1, SESN2, CYP1A1, ZYX, ZNF689, KAT2A, CUEDC2, RNF11, MRPS11, ZNF783, SPAG16, EZH2, ZMYM5, STK11, HLTF, FRS2, BRD3OS, TLE4, PIGG, ZSWIM6, TBC1D19, CEMIP,
COL2A1, ERBIN, PPP1R3E, ANKRD13C-DT, PHETA1, ASB8, SLC35D4, ZW10, ANKRD46, C2CD4A, SPAST, AMACR, MRM2, THAP5, RPP40, CKB, MAP1S, SERPINA11, JUNB, CEP20, PRKN, SPC24, MSH2, SIN3B, FBXL20,
CALM2, MOGS, ZNF337, SSC4D, ACAP2, HYCC1, CNNM2, CEBPZ, VTRNA1-2, GABARAP, AHCYL1, GATD1, PARP1, PLOD1, GPX2, MMACHC, COQ5, TECPR1, CPNE3, ZNF160, MAPDA, SPNS1, H6PD, AASS, ACTR10,
DOK4, TSHZ1, SMAD2, ANGPTL1, POLR1F, ARHGAP29, KYAT3, GLI4, ATP1B3, CMTR1, AARS2, ENPP7, NFKBIL1, SMARCD2, SLC7A5P2, DNALI1, MRPS14, CHD4, RGL1, TRIP13, BRF2, TUSC2, CHPF2, RAB6A, TRIT1,
PLXNB2, DDX5, OAS1, PLCXD1, MCRS1, SELENOK, IKBIP, CTTNBP2NL, PUM1, DENND5B, PIP4K2C, MCUB, BLOC1S5-TXNDC5, H3-3A, UBA3, SZT2, VCF1, CC2D1A, CD46, MED25, CRELD1, DNAJC18, ABHD3, RNF216P1, SERHL2,
TUBD1, DUSP5, TPCN2, PYROXD2, MYL6, UPF1, GTPBP4, CCND1, DNAJC27-AS1, FAIM, SEMA7A, CDS2, SLC37A3, NANOS1, METTL15, DYNC2I2, FLAD1, CWF19L2, SLC5A3, RAB3GAP2, SERINC3, SP5, CWF19L1, HMBOX1, ZNF583,
SLC25A39, ZC3H11A, VMA12, SNAR-G2, YJU2, F11, MCCC1, ZFAND1, MANEAL, GOLPH3L, TTC31, ATG4D, CUL9, RBM14, NUP85, ABAT, NEURL2, HNRNPUL1, ANP32A, ACSF3, ANKRD26, PGAP3, FBXL12, AMOTL2, TPT1,
LONRF1, CD40, BDH1, ZC3H7B, ORC6, NBR2, DMGDH, INPP4A, APOA5, ALG8, MLXIPL, SLC13A5, RBM45, PIGK, GTF2H3, SEC24C, PSME3IP1, MLKL, SLC7A9, GHDC, WDR48, NT5DC3, CRTC2, LIN28B, TCF25,
ANKFY1, POLR2J3, POM121C, IFRD2, CRLF3, NOL8, SLC12A9, STYXL1, NOCT, XPO7, EIF3A, KRT19, ZNF451, ALDH18A1, CCDC134, RBSN, XPNPEP2, RNF114, EDA, CDC42SE2, MAN2A1, KDELR2, INHBC, GGT7, TMEM192,
MAP1LC3B, PHF13, ZNF318, TNPO1, SGK3, TCHP, GRHL1, INO80B-WBP1, VIRMA, ZNF441, UBA2, IFT80, PLOD2, SPDYC, POMP, SETD6, RAMAC, SNURF, FARSB, ATP1B2, BRK1, WASF3, ARFIP2, STRADA, AFF1,
PCBP2, CDV3, BBS1, TNS1, TBC1D20, AKAP17A, SPRYD3, RHOF, DNAAF1, SNRNP27, FBXW9, TFIP11, ANAPC13, ALKBH3, ZNF398, UGT2B7, CCN2, BRMS1, DNAAF5, SLC25A20, APOC2, RMND1, NAA38, TTK, IFFO1,
CCNB2, PACC1, SASH1, CCS, STOM, DPH7, TMED1, NT5C, GLIPR1, VSIG10, RBM33, FAM204A, AKT1S1, NAPA, NSMCE1, RAD51C, LARS1, UBE2D4, POLB, NIN, FBXO21, LUZP1, TMEM132A, TOMM70, KIF20B,
MIER3, HLA-H, HPS5, SEC22B, SNAR-D, ZNF770, RBM28, GLT8D1, TM7SF2, FAM13B, OAT, MED22, BCL2L2, DQX1, SPAG8, USP30, ADH6, ZNF551, BMAL2, DCP1A, FBXW5, YPEL2, ETHE1, HOXA5, PPP5C,
UFSP1, EARS2, ANKRD65, SNRNP48, ARMC1, FABP1, NR4A3, FNDC3B, CNBP, VWA8, BIRC5, ANAPC2, FRA10AC1, NAA35, MRPL55, SAAL1, PBK, ZNF850, DDI2, VAV2, VPS53, DCUN1D5, VRK1, UTP18, CKLF,
SERPINC1, PAPOLA, NRDC, VTRNA1-3, NEK7, CDK12, PIK3R4, MRI1, AOX1, FGL1, SNX18, STRAP, GSR, ESYT3, LGALS3, METTL14, MON1B, ATF6, GANAB, AP3M1, MYO6, POLD3, ISOC2, LARP4, SEPHS2,
SNAPC5, MTHFSD, AKAP8L, GABRE, UTP23, FBXO33, ERICH1, INO80, PEDS1, TERF2IP, MRPL20, BRD3, RELT, FHIP2A, TMEM59, CELF1, CD59, NDUFB6, KDM2A, BIRC2, NSUN6, RNASET2, RAD54B, PIN4, RAB33B,
EPAS1, WDR35, G6PC3, RPS27, ALAS1, CACYBP, CDC27, PHLDA3, ERV3-1, DIO1, RFX5, CAVIN1, CROT, DDX21, LMBR1L, MASP2, PRKAB1, CD55, SAR1B, GUSBP1, KIAA1191, VASP, SMARCA1, DDX47, PCLAF,
CPEB3, DRG1, SOCS1, RNMT, TMPO, CPD, TOR2A, UGGT1, HMOX2, CTSC, ZCCHC9, XTBD1, HLF, KIF23, ABCA17P, KIAA1586, GPR160, RABGEF1, SLC61A1, B9D2, PRPS1, YBX3, EPG5, YKT6, ARF1,
HEATR1, TERF2, WDR55, SAT1, PEX12, TRNT1, MIR1181, MTFR1, DYNLT3, UBE2Z, SEPTIN10, TMOD3, CNNM4, ARF5, SLC1A5, ZNF91, YTHDF2, USP46, RINT1, AFG2B, HSF2, MTPN, ZDHHC9, FOXA3, ANAPC1,
PMAIP1, GSTZ1, TAMM41, SNHG6, PTBP1, SNF8, MRPS15, TELO2, MARCKSL1, DPM1, MFHAS1, CHADL, UGGT2, ERCC3, EFL1, PIK3C3, ZNF821, BTG1, SNHG7, CSNK1G1, ZSCAN12, FHOD1, CCDC102B, BLVRB, LIPA,
TFB2M, ARSK, MZT1, ZG16B, MKRN1, VPS33B, EAF1, CYP4F2, EXTL2, BCDIN3D, UQCRC1, METTL21A, WASHC5, PSMG4, WDR19, DRG2, ZNF280A, GNG10, PLA2G15, HARS2, ACLY, RAI1, ATP5F1B, H1-2, NPM2,
SURF1, FAM32A, EIF4E2, GORAB, FARP2, CHSY1, FIBP, POLDIP3, NLRC4, NCAPG2, TEN1, ZBTB17, CEACAM1, IFT88, ATP6V1G2, F12, DPYD, TNFRSF10A, PLPBP, RFXAP, TBC1D31, SRPK1, IGSF23, SPICE1, XPNPEP1,
MRPS12, ACTN1, ZNF526, TBCA, DNAJC27, P4HA2, MRPL46, EMP2, CHMP1A, CXCL2, NAMPT, CCDC159, BLOC1S4, CEP85, PEX19, POLR2B, CRYZ, NHSL1, ALG10B, RBP5, AFP, CD7, TOR1A, TMEM129, SAP30L-AS1,
PRIMPOL, GADD45A, SPRYD4, NUP188, ZNF841, SMOC1, MLX, PPP2CB, SEC63, MAP2K4, RBM17, PYCR3, GPR107, TM4SF5, ZNF845, COPS7B, STX12, NECAP2, PNRC1, ZNF408, CCT6B, PIAS1, EPS8, MRE11, SRSF9,
ZDHHC20, KDELR1, MED18, APOO, MYL12A, ZNF431, CHMP6, DYNLL2, COMMD8, RBM14-RBM4, SDR39U1, SAT2, POMT2, MAGEF1, ARFGEF1, TTPA, ZNF593, SPATA13, HAMP, ACOT8, RPS19BP1, LIAS, PDHB, ELAC2, TRIM21,
DBT, FAM43A, GGACT, BRAP, KBTBD6, CRBN, STRIP1, EVA1B, SPATA7, FRG1BP, AK1, FSCN1, TUBB2A, OXNAD1, TEX264, VGF, SAMD9, SOX4, METTL27, HAX1, ZNF844, DDB1, SLC43A1, RRP7BP, LIG3,
U2AF1, ZSCAN30, OFD1, NELFCD, GGA1, NIPAL3, WDR89, HPX, BCL2L2-PABPN1, ARL2BP, EXD2, MX1, MRPS24, ZSCAN9, GCNT2, NDUFB5, ADNP2, POLR2C, MAN2C1, SFXN4, ATP5F1D, GUSBP4, THSD1P1, FAM162A, ZNF773,
MFAP1, SLC26A11, RWDD4, ZNF799, KLHDC3, SPPL2B, MARK3, ANO8, RAB32, DEPDC7, EIF3D, FAM120AOS, RPP30, B2M, NOP14, MARCHF5, CDC25C, ZNF394, ZNF493, ANKRD1, RNF44, SF1, NXF1, RBPJ, WASHC2C,
IGHMBP2, DNAJB2, METTL6, IL13RA1, IPO7, GPN3, LIMK2, PPRC1, CLPP, MAFB, SRC, SLC25A19, TSG101, ATP6V1E1, MAML2, TAF1D, SIK1, AP2B1, ACSL5, SPC25, CEP68, MED4, TTF1, DEF6, NEDD4,
SYS1-DBNDD2, SNU13, CCDC22, PDE8A, BEX1, DNTTIP1, RNF166, NUP50, THBS1, SURF2, PDZK1, ZFHX2, ETFA, MED31, TNFSF9, CHST13, KDM5B, FGD6, GALNT4, CTU1, KRTCAP2, FAM111B, KCTD21, IVNS1ABP, CLK2,
RAB11B, SLC20A2, MFN1, SPIN2B, GPX4, PPIF, TSPAN13, RPS5, NOB1, EIF3G, PPDPF, MAGOH, DTNA, BBS10, PDCD7, GAS2L3, PPCS, ABHD8, DNM1, PYGB, FBF1, RPGR, RAB12, BAMBI, HCFC1R1,
FBXL3, CDKN3, UBE3D, TNS3, TBCEL, PLAC8, CCDC9, PSMA5, GDPD1, ZNF461, RPS19, MALT1, KLF10, TMEM97, RPH3AL, VEGFA, ZNF14, DCAF5, GFOD3P, BEND3, JAK1, SLC26A2, PLA2G6, SLC22A8, TRPT1,
CNTLN, PRKCSH, TESC, KLHL7, PDIA5, MMAB, CEP350, YTHDC2, CCM2, USP14, SYNGR2, NRARP, DNTTIP2, GALNT2, ZNF44, TRAF1, DCXR, PRIM2, VAX2, DCTN2, PEDS1-UBE2V1, PYGO2, NOP53, KIF3A, GOT1,
LDHD, MAPKBP1, H2BC18, ABRAXAS1, TINF2, STAT2, HHEX, TMT1A, LIG1, RTN3, BHLHE40, RAD51B, PCIF1, APTX, ERCC6, PREB, CREG1, RNU11, HSD17B7P2, NLE1, AURKA, CEP126, CSRP2, HAUS5, ME2,
SOX18, XRCC5, DMWD, RAB5B, SMG8, ZNF519, C1D, POLR2J4, SYDE2, TRMT1, ZNF788P, FBXO28, SDC4, COPS6, CDK1, DNAL1, KIF14, STRADB, MCM6, RPS10, FA2H, MYSM1, KDM5A, COPG1, TEN1-CDK3,
RBM8A, H4C2, ZNF23, MMD, ACADSB, SIRT6, SLCO4A1, SERPINB9, GPS1, SAMHD1, ACBD7, ANP32B, KLHL22, CCDC180, AACS, SULT1A2, SCFD2, UBAP1, ZNF491, ZNF621, KIF18B, RSAD1, SDHAF1, GABARAPL2, F2,
MLLT3, HAUS3, ZBTB20, COA7, BCAR1, EIF3K, FBXO32, BCAM, RASD1, CRISPLD2, SAC3D1, HNRNPH2, GCNT3, MIR4453, SNAR-H, DSG2, ACOT1, EP400, CNP, DHFR, NUP62CL, NAT10, SDAD1, ZNHIT3, WFDC3,
FLCN, MBNL2, MT1A, EBPL, FNBP1L, ADPRS, RPF2, BNIP3L, RAP2A, MROCKI, ATP7A, CYP2W1, APOC1, PJA2, ZNF620, CCNA2, NRBP1, GPD1, SCO1, POP4, DMAC2L, TEP1, TMEM79, ITSN2, FOSB,
PSMC1, AURKB, IFIT1, BORCS5, POLD1, H3C13, CAPN5, PEPD, AMBP, SUMO2, RBP1, WHRN, P4HA1, TRIM37, ECE1, ZCCHC10, TCEA1, NUDT16, APPL2, MOCOS, TIGD3, NSMCE3, INO80B, SNIP1, CHIC2,
SGSH, GTF2F1, ZNF507, GPALPP1, RCN2, BOLA1, SEMA6A, MPI, CLCN7, STXBP2, SEC23IP, NEU3, RNF122, ZNF211, NQO1, KDM2B, ZNF597, REEP6, RLIM, CEP120, FANCL, DHX8, ALG2, MCFD2, ZNF878,
PKM, POM121, ORAI3, SNX2, SMIM26, RAB20, SNHG8, CAMK1, ALDOC, TMEM214, HTT, TRIM25, CCDC71, PHF20, GEMIN4, RNF103, RAB8A, KIF4A, UTP6, CCDC34, DNAJB6, FBXL21P, SKP2, EFR3A, CALM1,
PGPEP1, ZNF148, RNFT2, NUP98, OCRL, GSAP, SPIRE2, DDX19A, LIPG, CSNK2A1, CPSF1, CEP112, NUDT1, ACTA2, RIC8A, HERPUD2, KPTN, HSF2BP, RPS26, MED21, RRP1, KIF18A, PILRB, ARGLU1, RPS20,
LSM7, MT1G, IRF9, LZTS2, DLL4, AXIN1, ZNF737, CUEDC1, TTC4, KIF15, EMC3, THADA, PACRGL, TMEM134, PIH1D1, ZYG11B, PTMS, RBM5, GATAD2A, NELFB, SUPT5H, SSR2, FKBP1B, CCDC121, HIRA,
DRAP1, NUP205, RPL14, MRPS25, CD68, TSC1, TRAF4, PHAX, TBC1D25, POLR2J, HMGN5, FOXO1, COPZ1, PDS5A, ATP23, TMED7-TICAM2, DHX37, COTL1, TXNDC16, POLR3A, TMED7, H3-3B, ZNF354B, POLI, EXOC4,
SDHA, YTHDC1, AHNAK2, CDC42SE1, MBD6, SPSB1, PANK4, ATM, UBE2G1, INTS10, STK36, LMTK2, PML, SLC22A3, ACSL3, ATP1A1, IFI27L1, NBPF3, ARCN1, OSR2, DLX1, TASP1, LAS1L, HAT1, ENO3,
SLC23A2, RANBP2, CYP24A1, NR2C1, ZNF433, RHPN2, VTN, CENPF, TNPO2, RCE1, TPM1, HAS3, CABIN1, MRPL43, TOR1AIP2, BATF2, MRPL33, EEF1B2, WASHC2A, UQCRFS1, CBLB, LRATD2, BTF3, PDXK, SRP19,
ZBED11, NDUFA9, SUCLG1, ZKSCAN1, UHRF1, TMEM141, PTMA, GFM2, ACTR3B, RING1, RTL8C, RAB11FIP1, MRPL52, FGFR3, ITPR2, CDCA7L, ZBTB7A, RSBN1, SGO2, HSBP1L1, CEP192, UBE2A, SPTLC3, EEPD1, UEVLD,
RBMS1, GCC1, NOL12, GLRX3, TBC1D12, QTRT2, NPM3, PIGM, KBTBD8, ARL4D, DOCK5, ZNF626, TIMM44, F10, MYO5B, PEX11A, XPA, CCDC28A, CDAN1, UNK, TNS2, UCHL5, HDAC1, NUDC, NOL10,
MED27, TMEM208, ZNF528, DPH6, NT5DC2, NASP, LEAP2, COA8, PCSK9, IMPDH2, TMEM147, RABEP1, ABITRAM, KLHL24, ZC3HC1, DHRS11, ABHD10, DAPK1, ARHGAP24, ARPC3, RHBG, THRAP3, APOBEC3C, RPLP0, PRPF18,
NPC1, TIMM8B, NFE2L2, EIF3M, H4C3, UBA7, FLVCR2, PFAS, ZNF396, RRS1, PARP14, HMGA1, ZNHIT2, PALS1, COMMD6, TAF4B, AURKAIP1, PCYOX1, NPTN, RNF130, ZBTB3, ZNF703, GOSR1, ZNF707, ATP2A2,
ACAD9, ZNF292, ZNF774, NAALADL1, TMEM109, WDR3, HELQ, POLR3C, FAM86HP, RAB7A, SBNO2, DHODH, CFL1, STAG1, DSC2, CYB561D2, KITLG, ZBED8L, EFCAB7, ZNF345, COPS9, DGKD, CSTF2, MAP3K11, KIF21A,
LAPTM4A, BABAM1, SPHK2, PPWD1, NUP43, GPATCH4, CCDC51, RPL3, MAK, IKBKB, AP1S1, TTC12, FBL, BIRC6, RASA2, SDF2, E2F1, NDOR1, H3C10, ZNF197, CETN3, DELE1, SLC36A1, LYN, CFAP43,
MED8, MIR1538, DHX58, RARS1, ENY2, HPS3, LONP2, GNPNAT1, INTU, COX16, HSD11B2, CPAP, CPSF2, DBNL, WDR70, CHMP2B, RNPC3, DCTN3, FOXA2, ATG16L1, TMEM62, DNAJC13, URGCP-MRPS24, FCF1, ZNF780A,
EFNA4, FIP1L1, ZNF334, TSEN15, TRRAP, ZNF271P, NDUFS5, MYO1E, ZCCHC7, ACBD5, EXT2, SLC66A1, TIMM17A, METTL2A, HSPA12A, YIPF1, GAB1, PPP1R3C, SLC4A2, TNFSF10, SMYD4, FANCE, PAXBP1-AS1, VPS39, ZNF443,
ALDH1B1, PNPT1, APOB, CYFIP1, BTBD10, NBEAL1, GPX3, PRKCD, GLTPD2, MRPL22, NFKB2, TXNL1, NSUN3, TMEM14B, GGA2, EYA3, CCDC40, UBQLN1, ZNF564, MSX1, G6PD, ZMAT5, SWI5, PRKAG1, SPATA24,
LITATS1, TRAFD1, RBM19, RABGAP1L, COPE, GNB1L, MRPL1, UBE2D1, SAP30BP, NIPSNAP3A, ZBED5, METTL2B, EDEM2, PMS2P5, TANC1, ABCF3, SMOX, H2AX, TMSB10, UVRAG, HP, CCT6A, PPM1K, GGT1, HSD17B10,
ABCC2, DHX38, FAM120B, ASPSCR1, COX6B1, SLC39A9, HMOX1, TSEN2, BPNT1, ZNF747, MARCHF2, SAE1, NACC2, PSMD11, ZNF543, TRIM38, ARID2, SH3RF2, NAA25, GNAI3, GNB1, TROAP, DXO, CGRRF1, FBXW8,
ZNF180, PDP2, DIAPH3, CTNS, TACO1, IDH3G, EIF4G3, IRAK1, PUS7L, TIMP2, RPS15, SNRPB2, LOX, SH3BGR, MRPS18A, ZNF324, KISS1R, PRPF4, MIS18A, JMJD1C, EXOC2, RNF144B, OTUD3, COA4, SLC2A6,
TSFM, VPS37D, ZNF883, DEK, ZNF417, PIGA, VPS25, FSBP, UBR4, E2F6, THAP9, GLYCTK, NDUFB7, VPS18, UTP14A, POLR2E, CLIC4, NDUFB10, MICU1, PEG10, SRP9, XRCC2, HIF1A, SRFBP1, UPF3B,
TCF12, PSMA3-AS1, PTER, ZFR, KPNA5, IDE, DAGLB, CCAR1, SRSF7, RRP1B, ABRAXAS2, PLK2, TJAP1, PECR, B3GLCT, SNORA17A, FZD1, POGLUT2, JRK, NAPB, ACOT13, COIL, PAPOLG, UBE2O, LRG1,
LRRC56, IER5L, CHAF1B, IER2, PALB2, LIN7C, RNF123, HIF1AN, RNFT1, CSPP1, WDR18, METTL18, TMEM38B, GTSE1, SGPL1, MIR564, SC5D, ZNF92, FOXRED2, PIGH, ELP1, WDR77, CCDC117, HECTD3, TBX2,
KPNA2, MRPS2, ARPC1A, CSRNP2, RPL23A, NPHP1, PLEKHG6, ZNF563, CKLF-CMTM1, SNORD32A, FOXK1, SNHG11, SLFN5, RHBDF2, NFKBID, CTNND1, EDF1, TXN2, SPA17, WDFY1, CMPK2, AGA, DNAJC30, SLC5A6, LEMD3,
ACSM5, ZBTB33, TOR1B, IDS, N4BP1, PUS1, ATP5PO, PTPN18, RPL13A, TBC1D8, AEN, RNASEH2A, FGG, NSMCE2, TRAPPC4, GK5, ZNF90, ZNF746, GRPEL2, ZNF335, MAGT1, CCNB1, HMGXB4, PRCP, OSBP,
NAP1L4, RPS10-NUDT3, LRRC58, FADS2, CARS1, RSRC2, TRADD, LGALS8-AS1, NEU1, G6PC1, BCAS2, RIOK1, ANKRD34A, FUT6, LRRC14, POP7, MKNK2, NDUFS3, H4C5, TALDO1, ZNF607, MIEN1, POGLUT3, ZNF684, PCYT1B,
ZNF594, FBXO34, SPEF2, RFC2, PTPN23, TPST1, RAD51AP2, HSP90AA1, NOL7, ZNF611, DCP2, SLC15A4, PAICS, SLC30A6
